Organism: Homo sapiens
Source: ChEA3 tissue library, brain
Content: genes co-expressed with the factor in samples of this tissue

Co-expressed genes (300):
CTB-63M22.1, RP11-621K7.1, RPL36, AC006386.1, AC012005.1, RPS21, RPS13, RPL13, RP11-36C20.1, AC016739.2, RPL12, RP11-452G18.2, RPLP0P2, RPL38, RP11-864N7.2, RPS16, RPL11, RPS2, RPL32, RPS26, AC018738.2, RPL24, FAM110A, NACA, RPS6,
NACA4P, RPL17-C18orf32, RP5-1021I20.7, RP11-564H18.1, RP11-1437A8.2, CTD-3216D2.4, ELOCP12, ELOCP6, IGLV3-30, RP11-395E19.5, IGHJ1P, IGHD2OR15-2A, IGHD2OR15-2B, KRT18P53, GU182360.3, GU182353.5, GU182355.5, AC005042.1, AC006499.9, AC008622.1, AC010518.2, AC011380.1, AC012363.1, AC016734.1, AC022210.1,
AC026449.1, AC055866.1, AC063956.1, AC063956.2, AC069499.1, AC073130.2, AC098784.1, AC104581.1, AC105009.1, AL135842.1, AL138751.1, AL158839.1, AL162426.1, AL356135.1, AP001888.1, CH17-184J24.5, CR759815.1, CR847794.1, CT476828.15, CT476828.7, CT476828.8, GU182339.12, GU182339.6, GU182343.5, GU182347.12,
GU182352.6, GU182354.3, GU182354.5, GU182358.3, IGHD1-1, IGHD1-14, IGHD1-20, IGHD1-26, IGHD1-7, IGHD1OR15-1A, IGHD1OR15-1B, IGHD2-15, IGHD2-2, IGHD2-21, IGHD2-8, IGHD3-16, IGHD3-22, IGHD3-3, IGHD3-9, IGHD4-11, IGHD4-17, IGHD4-23, IGHD4-4, IGHD4OR15-4A, IGHD4OR15-4B,
IGHD5-12, IGHD5-18, IGHD5-24, IGHD5-5, IGHD5OR15-5A, IGHD5OR15-5B, IGHD6-13, IGHD6-19, IGHD6-25, IGHD6-6, IGHD7-27, IGHVIII-22-2, MICG, NMTRS-TGA3-1, RP1-66C13.2, RP11-145M9.2, RP11-157B13.10, RP11-324E6.8, RP11-467N20.8, RP4-655C5.7, RP6-166C19.18, RP6-166C19.23, TEX28P1, TEX28P2, TRBD1,
TRDD1, TRDD2, TRDD3, USP9YP24, VN1R105P, WI2-1043J20.1, XXBAC-BCX105G6.11, ZNF736P12Y, RP11-586K12.7, TSPY16P, AL049872.1, AC018902.1, RP11-651H2.1, AC007322.5, CH17-184J24.3, CH17-184J24.4, CH17-220P3.1, CH17-220P3.2, CH17-220P3.3, REXO1L9P, RP11-453N3.7, IGKV2-36, RP11-552E4.4, RP11-434J24.3, MTND1P1,
RP11-163I18.2, ELOCP35, TSPY18P, TSPY19P, TRBJ2-1, RP11-468N14.3, IGLJ4, TSPY21P, LL22NC03-102D1.16, ZYXP1, IGHVII-67-1, AC078974.2, RP11-147B8.3, RP6-166C19.17, RP6-166C19.20, AC009121.1, RP11-373F14.1, IGKV2-4, IGHV1-14, IGHV3-65, IGHVIII-26-1, RP11-736K12.1, HSFY7P, HSFY8P, RP11-429G17.2,
RP11-56L13.6, IGHVIII-67-3, RP11-790L1.3, LCE3B, KRTAP9-10P, RP11-443C10.3, MTND2P3, IGHVII-65-1, AC010518.3, RP11-726G23.6, RP11-467N20.11, CTD-2526L21.2, RP11-417P24.1, CDY2B, IGHJ2P, RP11-390C19.1, IGKV2D-36, RP1-43O17.2, RP11-726G23.3, RP11-373F14.2, RP11-378N18.1, RP1-249C1.1, MTND3P20, CT47A6, RP11-303G3.10,
RP11-413N13.1, RFPL4AP7, RP11-27G13.5, RPL37P21, RPL7AP13, IGHV1OR16-2, ZNF736P4Y, IGKV3D-31, CTHRC1P1, HSFY6P, RP1-300I2.3, RP11-75A5.1, SPRR2C, PLCE1P1, AC010655.1, RP11-539E17.3, RP5-1004I9.2, DUX4L1, DUX4L2, DUX4L3, DUX4L5, DUX4L6, AC007967.2, IGHV1-68, RAB9AP1,
RAB9AP3, ELOCP13, RP11-366N18.5, RP11-485B17.3, IGHJ3P, RP3-433G13.1, RP11-448N11.3, RPL22, PRR20FP, RP11-380N8.6, RP5-1193P9.2, RP13-77O11.12, IGLV3-17, RP11-432M8.4, RP11-408E5.8, RCC2P2, MTND3P24, AC003958.6, RP11-313I2.8, TSPY25P, RP1-81D8.6, RP4-655L22.5, RP11-483E23.5, IGKV2-18, GU182338.2,
KRTAP9-11P, RP11-32B5.4, IGKV1OR2-11, IGKV1OR2-9, RP3-380C13.2, IGHV3-54, AC015818.6, HPRT1P3, DASS-397D15.5, CTD-2054H24.1, GS1-388B5.8, CH17-60O17.6, RP11-468N14.4, RP11-31A23.1, IGKV3-31, IGHV3-50, AC006335.10, H2ACP1, RP11-473E1.1, LINC03052, GU182357.5, RP11-510N19.3, AF196972.10, CT476828.1, CT476828.10,
CT476828.12, CT476828.13, CT476828.14, CT476828.16, CT476828.17, CT476828.18, CT476828.19, CT476828.2, CT476828.23, CT476828.24, CT476828.25, CT476828.3, CT476828.4, CT476828.6, CT476828.9, RP13-324D24.1, IGHD3OR15-3A, IGHD3OR15-3B, AC006445.1, IGHV1OR16-4, IGHV1-12, RPS29P28, PHKG1P4, RP11-468N14.8, IGHVIII-67-2

Transcription factor: ZNF90 (zinc finger protein 90)
